Organism: Xenopus tropicalis
Source: Xenbase phenotype annotations

Genes whose perturbation gives this phenotype (3):
- hap1 (huntingtin-associated protein 1): morpholino injection PMID:17112317
- ing2 (inhibitor of growth family member 2): morpholino injection PMID:17112317
- znf674 (zinc finger protein 674): morpholino injection PMID:17112317

Phenotype: abnormally ruffled dorsal fin
Abnormal(ly) ruffled of dorsal fin (Temporary definition).
Identifier: XPO:0115659
